Phenotype: Pulmonary fibrosis
Species: Homo sapiens
Database: Human Phenotype Ontology gene annotations
Description: Replacement of normal lung tissues by fibroblasts and collagen.
Identifier: HP:0002206
Synonyms: Pulmonary scarring
Parent terms: is a Abnormal pulmonary interstitial morphology

Genes with this phenotype in their diseases (77):
- ABCA3 (ATP binding cassette subfamily A member 3): Idiopathic pulmonary fibrosis (ORPHA:2032, frequent); interstitial lung disease due to ABCA3 deficiency (OMIM:610921, 2/23)
- AP3B1 (adaptor related protein complex 3 subunit beta 1): Hermansky-Pudlak syndrome 2 (OMIM:608233)
- ATP11A (ATPase phospholipid transporting 11A): Idiopathic pulmonary fibrosis (ORPHA:2032, frequent)
- BACH2 (BACH transcriptional regulator 2): immunodeficiency 60 (OMIM:618394)
- BMP15 (bone morphogenetic protein 15): 46,XX gonadal dysgenesis (ORPHA:243, very rare)
- BNC1 (basonuclin zinc finger protein 1): 46,XX gonadal dysgenesis (ORPHA:243, very rare)
- BTNL2 (butyrophilin like 2): sarcoidosis, susceptibility to, 2 (OMIM:612387); Sarcoidosis (ORPHA:797, occasional)
- CASP10 (caspase 10): Autoimmune lymphoproliferative syndrome (ORPHA:3261, very rare)
- CAV1 (caveolin 1): Limited cutaneous systemic sclerosis (ORPHA:220402, occasional); Diffuse cutaneous systemic sclerosis (ORPHA:220393, frequent)
- CCN2 (cellular communication network factor 2): Limited cutaneous systemic sclerosis (ORPHA:220402, occasional); Diffuse cutaneous systemic sclerosis (ORPHA:220393, frequent)
- CCR6 (C-C motif chemokine receptor 6): Limited cutaneous systemic sclerosis (ORPHA:220402, occasional); Diffuse cutaneous systemic sclerosis (ORPHA:220393, frequent)
- CTC1 (CST telomere replication complex component 1): cerebroretinal microangiopathy with calcifications and cysts 1 (OMIM:612199, 1/13)
- CTLA4 (cytotoxic T-lymphocyte associated protein 4): Granulomatosis with polyangiitis (ORPHA:900, frequent)
- CYBC1 (cytochrome b-245 chaperone 1): granulomatous disease, chronic, autosomal recessive, 5 (OMIM:618935, 1/8)
- DKC1 (dyskerin pseudouridine synthase 1): dyskeratosis congenita, X-linked (OMIM:305000)
- DPP9 (dipeptidyl peptidase 9): Idiopathic pulmonary fibrosis (ORPHA:2032, frequent)
- DSP (desmoplakin): Idiopathic pulmonary fibrosis (ORPHA:2032, frequent)
- EHHADH (enoyl-CoA hydratase and 3-hydroxyacyl CoA dehydrogenase): Primary Fanconi renotubular syndrome (ORPHA:3337, very rare)
- FAM111B (FAM111 trypsin like peptidase B): hereditary sclerosing poikiloderma with tendon and pulmonary involvement (OMIM:615704, 2/2)
- FAM13A (family with sequence similarity 13 member A): Idiopathic pulmonary fibrosis (ORPHA:2032, frequent)
- FAS (Fas cell surface death receptor): Autoimmune lymphoproliferative syndrome (ORPHA:3261, very rare)
- FASLG (Fas ligand): Autoimmune lymphoproliferative syndrome (ORPHA:3261, very rare)
- FIGLA (folliculogenesis specific bHLH transcription factor): 46,XX gonadal dysgenesis (ORPHA:243, very rare)
- FSHR (follicle stimulating hormone receptor): 46,XX gonadal dysgenesis (ORPHA:243, very rare)
- GATM (glycine amidinotransferase): Primary Fanconi renotubular syndrome (ORPHA:3337, very rare)
- GBA1 (glucosylceramidase beta 1): Gaucher disease-ophthalmoplegia-cardiovascular calcification syndrome (ORPHA:2072, occasional)
- HLA-B (major histocompatibility complex, class I, B): Reactive arthritis (ORPHA:29207, occasional)
- HLA-DPA1 (major histocompatibility complex, class II, DP alpha 1): Granulomatosis with polyangiitis (ORPHA:900, frequent)
- HLA-DPB1 (major histocompatibility complex, class II, DP beta 1): Granulomatosis with polyangiitis (ORPHA:900, frequent); Chronic beryllium disease (ORPHA:133, occasional)
- HLA-DRB1 (major histocompatibility complex, class II, DR beta 1): Limited cutaneous systemic sclerosis (ORPHA:220402, occasional); sarcoidosis (OMIM:181000); Diffuse cutaneous systemic sclerosis (ORPHA:220393, frequent); 1 more
- HPS1 (HPS1 biogenesis of lysosomal organelles complex 3 subunit 1): Hermansky-Pudlak syndrome 1 (OMIM:203300)
- HPS4 (HPS4 biogenesis of lysosomal organelles complex 3 subunit 2): Hermansky-Pudlak syndrome 4 (OMIM:614073, 1/7)
- IL1RN (interleukin 1 receptor antagonist): sterile multifocal osteomyelitis with periostitis and pustulosis (OMIM:612852, 1/9)
- IRF5 (interferon regulatory factor 5): Limited cutaneous systemic sclerosis (ORPHA:220402, occasional); Diffuse cutaneous systemic sclerosis (ORPHA:220393, frequent)
- KIAA0319L (KIAA0319 like): Limited cutaneous systemic sclerosis (ORPHA:220402, occasional)
- MARS1 (methionyl-tRNA synthetase 1): severe early-onset pulmonary alveolar proteinosis due to MARS deficiency (OMIM:615486, 12/18)
- MRPS22 (mitochondrial ribosomal protein S22): 46,XX gonadal dysgenesis (ORPHA:243, very rare)
- MSH4 (mutS homolog 4): 46,XX gonadal dysgenesis (ORPHA:243, very rare)
- MUC5B (mucin 5B, oligomeric mucus/gel-forming): interstitial lung disease 2 (OMIM:178500, 11/15); Idiopathic pulmonary fibrosis (ORPHA:2032, frequent)
- NAF1 (nuclear assembly factor 1 ribonucleoprotein): pulmonary fibrosis and/or bone marrow failure syndrome, telomere-related, 7 (OMIM:620365, 1/5)
- NDUFAF6 (NADH:ubiquinone oxidoreductase complex assembly factor 6): Fanconi renotubular syndrome 5 (OMIM:618913); Primary Fanconi renotubular syndrome (ORPHA:3337, very rare)
- NHP2 (NHP2 ribonucleoprotein): dyskeratosis congenita, autosomal recessive 1 (OMIM:224230)
- NKX2-1 (NK2 homeobox 1): Brain-lung-thyroid syndrome (ORPHA:209905, very rare); brain-lung-thyroid syndrome (OMIM:610978, 1/16)
- NOP10 (NOP10 ribonucleoprotein): dyskeratosis congenita, autosomal recessive 1 (OMIM:224230); pulmonary fibrosis and/or bone marrow failure syndrome, telomere-related, 9 (OMIM:620400, 3/5)
- NPC2 (NPC intracellular cholesterol transporter 2): Niemann-Pick disease, type C2 (OMIM:607625, 1/1)
- NR5A1 (nuclear receptor subfamily 5 group A member 1): 46,XX gonadal dysgenesis (ORPHA:243, very rare)
- NUP107 (nucleoporin 107): 46,XX gonadal dysgenesis (ORPHA:243, very rare)
- PARN (poly(A)-specific ribonuclease): pulmonary fibrosis and/or bone marrow failure, Telomere-related, 4 (OMIM:616371); Idiopathic pulmonary fibrosis (ORPHA:2032, frequent)
- PLEC (plectin): Plectin-related limb-girdle muscular dystrophy R17 (ORPHA:254361, very rare)
- POLR3H (RNA polymerase III subunit H): 46,XX gonadal dysgenesis (ORPHA:243, very rare)
- POT1 (protection of telomeres 1): pulmonary fibrosis and/or bone marrow failure syndrome, telomere-related, 8 (OMIM:620367, 2/2)
- PRTN3 (proteinase 3): Granulomatosis with polyangiitis (ORPHA:900, frequent)
- PSMC3IP (PSMC3 interacting protein): 46,XX gonadal dysgenesis (ORPHA:243, very rare)
- PTPN22 (protein tyrosine phosphatase non-receptor type 22): Granulomatosis with polyangiitis (ORPHA:900, frequent)
- RAC2 (Rac family small GTPase 2): immunodeficiency 73b with defective neutrophil chemotaxis and lymphopenia (OMIM:618986, 1/1)
- RCBTB1 (RCC1 and BTB domain containing protein 1): RCBTB1-related retinopathy (OMIM:617175, 1/10)
- RNF168 (ring finger protein 168): RIDDLE syndrome (OMIM:611943, occasional); RIDDLE syndrome (ORPHA:420741, occasional)
- RPA1 (replication protein A1): pulmonary fibrosis and/or bone marrow failure, telomere-related, 6 (OMIM:619767, 3/4)
- RTEL1 (regulator of telomere elongation helicase 1): pulmonary fibrosis and/or bone marrow failure, Telomere-related, 3 (OMIM:616373, 15/20); Idiopathic pulmonary fibrosis (ORPHA:2032, frequent)
- SFTPA1 (surfactant protein A1): Idiopathic pulmonary fibrosis (ORPHA:2032, frequent)
- SFTPA2 (surfactant protein A2): interstitial lung disease 2 (OMIM:178500, 11/15); Idiopathic pulmonary fibrosis (ORPHA:2032, frequent)
- SFTPC (surfactant protein C): interstitial lung disease 2 (OMIM:178500, 11/15); surfactant metabolism dysfunction, pulmonary, 2 (OMIM:610913, 1/17); Idiopathic pulmonary fibrosis (ORPHA:2032, frequent)
- SLC34A1 (solute carrier family 34 member 1): Primary Fanconi renotubular syndrome (ORPHA:3337, very rare)
- SLC34A2 (solute carrier family 34 member 2): Pulmonary alveolar microlithiasis (ORPHA:60025, very rare)
- SLC7A7 (solute carrier family 7 member 7): Lysinuric protein intolerance (ORPHA:470, occasional)
- SP110 (SP110 nuclear body protein): Hepatic veno-occlusive disease-immunodeficiency syndrome (ORPHA:79124, occasional)
- SPIDR (scaffold protein involved in DNA repair): 46,XX gonadal dysgenesis (ORPHA:243, very rare)
- STAT5B (signal transducer and activator of transcription 5B): Laron syndrome with immunodeficiency (ORPHA:220465, frequent)
- STING1 (stimulator of interferon response cGAMP interactor 1): STING-associated vasculopathy with onset in infancy (OMIM:615934, 6/10)
- STN1 (STN1 subunit of CST complex): Idiopathic pulmonary fibrosis (ORPHA:2032, frequent)
- TERC (telomerase RNA component): Pulmonary Fibrosis and/or Bone Marrow Failure Syndrome, Telomere-Related, 2 (OMIM:614743); interstitial lung disease 2 (OMIM:178500, 11/15); dyskeratosis congenita, autosomal dominant 1 (OMIM:127550, 3/12); 1 more
- TERT (telomerase reverse transcriptase): pulmonary fibrosis and/or bone marrow failure, Telomere-related, 1 (OMIM:614742, 5/5); interstitial lung disease 2 (OMIM:178500, 11/15); dyskeratosis congenita, autosomal dominant 1 (OMIM:127550, 3/12); 2 more
- THOC2 (THO complex subunit 2): X-linked intellectual disability-short stature-overweight syndrome (ORPHA:457240, occasional)
- TINF2 (TERF1 interacting nuclear factor 2): dyskeratosis congenita, autosomal dominant 1 (OMIM:127550, 3/12); dyskeratosis congenita, autosomal dominant 3 (OMIM:613990)
- TOM1 (target of myb1 membrane trafficking protein): immunodeficiency 85 and autoimmunity (OMIM:619510, 1/2)
- ZCCHC8 (zinc finger CCHC-type containing 8): pulmonary fibrosis and/or bone marrow failure, telomere-related, 5 (OMIM:618674)
- ZSWIM7 (zinc finger SWIM-type containing 7): 46,XX gonadal dysgenesis (ORPHA:243, very rare)

Genes in whose patients this phenotype was looked for and not seen (2):
- TP53 (tumor protein p53): bone marrow failure syndrome 5 (OMIM:618165, 0/2)
- HPS6 (HPS6 biogenesis of lysosomal organelles complex 2 subunit 3): Hermansky-Pudlak syndrome 6 (OMIM:614075, 0/2)
